Organism: Mus musculus
Source: MSigDB 2026.2.Mm, GO biological process

Members (261):
9930111J21Rik1, Abca1, Acp2, Aktip, Ambra1, Anxa2, Ap3b1, Ap4m1, Ap5z1, Arf1, Arf5, Arfip2, Arl8b, Arsg, Atf2, Atg10, Atg101, Atg12, Atg13, Atg14, Atg16l1, Atg16l2, Atg2a, Atg2b, Atg3,
Atg4a, Atg4b, Atg4c, Atg4d, Atg5, Atg7, Atg9a, Atg9b, Atm, Atp10b, Atp13a2, Atp2a2, B4galnt1, Bag3, Bcas3, Becn1, Becn2, Bnip3, Btrc, C9orf72, Chek2, Chmp1a, Chmp1b, Chmp1b2, Chmp2a,
Chmp2b, Chmp3, Chmp4b, Chmp4c, Chmp5, Chmp6, Chmp7, Cln3, Cln5, Cln6, Cln8, Clvs1, Clvs2, Coro1a, Creg1, Csnk1a1, Ctsd, Cul1, Deptor, Dnajc16, Efnb1, Ehmt2, Elapor1, Elavl1, Emc6,
Ep300, Ephb2, Epm2a, Ext1, F830016B08Rik, Fez1, Fez2, Fhip1b, Fig4, Flcn, Fnip1, Fsip1, Gaa, Gabarap, Gabarapl1, Gabarapl2, Gba1, Gimap6, Gm12185, Gm4841, Gm5431, Gnptab, Grn, Gusb, Hexa,
Hexb, Hid1, Hook1, Hook2, Hook3, Hps1, Hps4, Hsd17b1, Idua, Ift20, Ift88, Igtp, Iigp1, Irgm1, Irgm2, Irgq, Lamtor1, Laptm4b, Lipa, Lrba, Lrrk2, Lrsam1, Lyset, Lyst, Mamdc4,
Man2a1, Map1lc3a, Map1lc3b, Mapk3, Mbtps1, Mcoln1, Mfn2, Mfsd8, Moap1, Mtm1, Mtmr3, Mtor, Myo7a, Naglu, Npr2, Nupr1, Osbpl10, Osbpl11, Osbpl9, P2rx7, Pacs2, Pdzd8, Phf23, Pi4kb, Pik3c2a,
Pik3c2b, Pik3c3, Pikfyve, Pink1, Pip4k2a, Pip4k2b, Pip4k2c, Pla2g5, Ppp3cb, Ppt1, Prkaa1, Psen1, Rab14, Rab19, Rab1a, Rab1b, Rab20, Rab23, Rab33a, Rab33b, Rab34, Rab39, Rab3gap1, Rab3gap2, Rab43,
Rab7, Rab7b, Ralb, Rb1cc1, Rbx1, Retreg1, Retreg2, Retreg3, Rheb, Rnf186, Rnf5, Rps6kb1, Rptor, Rraga, Rragc, Rufy4, Scfd1, Sec22b, Setd2, Sh3glb1, Smcr8, Smurf1, Snapin, Snx18, Snx30,
Snx4, Snx7, Spg11, Spns1, Srpx, Stbd1, Sting1, Stx12, Stx17, Syk, Synpo2, Syt7, Tbc1d12, Tbc1d14, Tcirg1, Tfe3, Tfeb, Tgtp1, Tgtp2, Tmem106b, Tmem175, Tmem39a, Tmem41b, Tmem63a, Tom1,
Tpcn2, Tpp1, Traf6, Trex1, Trim21, Trim32, Trp53inp1, Trp53inp2, Ttpal, Ube3c, Ubqln1, Ubqln2, Ulk1, Ulk2, Ulk3, Usp33, Usp7, Vmp1, Vps11, Vps16, Vps18, Vps35, Vps39, Vps4a, Vps4b,
Vps54, Washc5, Wdr45, Wdr45b, Wipi1, Wipi2, Ykt6, Ywhaz, Zfyve26, Zkscan3, Zranb1

Gene set: GOBP_VACUOLE_ORGANIZATION
vacuole organization
Exact source: GO:0007033
